microRNA set: trans-synaptic signaling by endocannabinoid, modulating synaptic transmission (GO:0099553)
Species: Mus musculus
Database: miEAA, GO Annotations indirect mature

microRNAs (24):
mmu-miR-466m-3p, mmu-miR-3110-5p, mmu-miR-5125, mmu-miR-301b-3p, mmu-miR-466i-3p, mmu-miR-30e-5p, mmu-miR-7b-5p, mmu-miR-297a-5p, mmu-miR-181a-5p, mmu-miR-223-3p, mmu-miR-1981-5p, mmu-miR-362-3p, mmu-miR-669f-3p, mmu-miR-466f-3p, mmu-miR-362-5p, mmu-miR-1971, mmu-let-7b-5p, mmu-miR-467f, mmu-miR-329-3p, mmu-miR-5127, mmu-miR-3572-3p, mmu-miR-19b-3p, mmu-miR-466o-3p, mmu-miR-150-5p
